# ZFHX2 (zinc finger homeobox 2)

Organism: Homo sapiens
Source: ChEA3 tissue library, fibroblast
Content: genes co-expressed with the factor in samples of this tissue

Co-expressed genes (300):
RBPMS2, HSD11B2, LINGO1, SBK1, NKAIN1, SYT6, VANGL2, CAMKV, HCN4, EPHX3, LRRN1, GRIK5, C13orf42, PHF21B, CRIPTO, VRTN, PHC1P1, PROM1, SLC7A3, CALB1, JPH1, ESRP1, KCNQ2, GABRB3, AIF1L,
MYCN, RAB25, PTPRZ1, ADD2, PHC1, KDF1, USP44, TERF1, PCDH1, IGDCC3, NECTIN1, LIN28B, SEPHS1, ZNF423, CACNA2D2, NR6A1, CCDC88C, CYP2S1, SALL4, IGSF21, CLDN6, IGF2BP1, RNF44, SALL2, TTC9,
PRR36, UNC13A, UGT3A2, FGFBP3, WNK2, SCG3, CHD7, IGSF9B, FGFR2, HAS3, MEX3A, TDRP, COBL, MAL2, SMPDL3B, GABRP, B3GNT7, DENND1C, CNMD, TRIM71, L1TD1, CRIP3, IGLON5, CBX2, EMX1,
HLA-DPB2, CRABP1, WFDC2, F11R, EPCAM, TRIM24, GLDC, SEMA4D, GAL3ST3, JARID2, ZDHHC22, GRID2, SPINT1, ZSCAN10, IQGAP2, SNRPN, ACVR2B, VWDE, PRKCG, ARID3B, LARGE2, FHDC1, BCL9, B3GALT5, SINHCAF,
ST6GAL1, ADGRG5, CGNL1, CDK18, CXADR, SORL1, CHST4, NLGN4X, PLEKHG4B, CECR2, CBLC, CD24, LCK, EPHA1, BEND3, PROKR2, SYT3, TMEM125, LIN28A, N4BP3, SIT1, AASS, FNBP1L, TCF15, INPP5F,
KCNK5, MAP7, KIF21B, FAM222B, TSTD1, HOOK1, PCDHA12, SEMA6A, PALM3, TNFRSF8, MARK1, ALPL, PRSS8, CACNG5, MAPK4, ZIC2, PRSS45P, RP11-547M24.1, SCGB3A2, AP1M2, TOX3, ENTREP1, DGKK, CACNA1B, ZMYM3,
ABHD12B, TENT5B, TMEM151B, CELSR3, PCDHA11, MCRIP2P1, RCC2, NASP, LSR, ZFP42, GDPD2, PIM2, FXYD6, CGN, TET1, IGSF9, CKMT1A, TUBB2B, POU2F1, IGSF1, COL26A1, CDH1, HTR7, CCNJL, TUNAR,
VASH2, PLCH1, BEND4, DUSP16, CLDN7, CDH3, CUX2, ANOS1, GPC4, PREX2, FABP6, NELL2, DSG2, SMARCC1, MUC3A, PRDM14, CARD11, SYT2, RCOR2, PDZD4, RBM47, ESRP2, STRBP, CACNG7, FGF19,
KRTCAP3, YBX2, FAR2P2, KLHL23, RP11-365D9.1, PROSER1, LRRK1, PLA2G3, WSCD1, GRIP1, KDR, SMIM24, CRYGEP, SLC29A1, PROKR1, LPCAT1, AK4, GRM4, NMRK2, PNMA3, TCF7L1, FRAS1, ADCY2, GPR19, KLKB1,
JPH3, SPTBN2, ADGRV1, SOX13, JPH4, SLC7A8, CRYBG2, SLC16A1, LHFPL4, GABRQ, DLGAP1, HTR1A, GABRA5, ACTN3, DCAF12L1, ADGRL1, IL17RD, HIC2, SYT4, DSC2, MBTD1, DNMT3B, NKX1-2, CCND2, SLC16A9,
PTPRD, TAFA4, LRATD2, GALNT17, POLR3G, P2RY1, ANO9, PCDHAC2, PRKCQ, SMO, FAM124A, LEMD1, AFDN, SEMG1, KLHDC7A, RASL11B, PRKX, WNK3, SPINT2, CYYR1, PRSS50, ERBB2, CRMP1, STK26, MARCKSL1,
LRRC61, SLC29A2, ROR1, DBNDD1, AKAP1, GPRIN2, IGF2BP3, ADRA2B, NANOG, VN1R51P, SHANK2, TESMIN, CACNA1H, NXPH2, MSX2P1, ZNF462, SPTSSB, NUDT10, CKMT1B, FZD3, NMU, JADE1, AC018641.7, ZNF532, PTPN6
